Gene list: GOBP_GANGLIOSIDE_CATABOLIC_PROCESS
Species: Mus musculus
Database: MSigDB 2026.2.Mm, GO biological process
Description: ganglioside catabolic process
Exact source: GO:0006689

Members (10):
- Neu2 (neuraminidase 2)
- Hexb (hexosaminidase B)
- Arsa (arylsulfatase A)
- Gm2a (GM2 ganglioside activator protein)
- Neu1 (neuraminidase 1)
- Neu4 (sialidase 4)
- Neu3 (neuraminidase 3)
- Psap (prosaposin)
- Glb1 (galactosidase, beta 1)
- Hexa (hexosaminidase A)
